Organism: Macaca mulatta
Source: Gene Ontology annotations
Aspect: biological process
Evidence codes: IEA electronic annotation

Genes annotated directly (1):
- LSS (lanosterol synthase): involved in, IEA

GO term: triterpenoid biosynthetic process
The chemical reactions and pathways resulting in the formation of triterpenoid compounds, terpenoids with six isoprene units.
Identifier: GO:0016104
Synonyms: triterpenoid anabolism; triterpenoid biosynthesis; triterpenoid formation; triterpenoid synthesis
Parent terms: is a triterpenoid metabolic process; is a terpenoid biosynthetic process
